GO term: fructose binding
Species: Bos taurus
Database: Gene Ontology annotations
Description: Binding to the D- or L-enantiomer of fructose, the ketohexose arabino-hex-2-ulose.
Identifier: GO:0070061
Parent terms: is a monosaccharide binding
Aspect: molecular function
Evidence codes: IEA electronic annotation; ISS sequence or structural similarity

Genes annotated directly (1):
- SLC2A5 (solute carrier family 2 (facilitated glucose/fructose transporter), member 5): enables, ISS

Genes annotated directly: enables, IEA (4):
- ALDOB (aldolase, fructose-bisphosphate B)
- CLEC4G (C-type lectin domain family 4 member G)
- KHK (ketohexokinase)
- PFKL (phosphofructokinase, liver type)
